Compound: PD202012
Species: Homo sapiens
Database: Probes & Drugs

Targets (5):
- ALDH1A1 (aldehyde dehydrogenase 1 family member A1): biochemical pActivity 4.4
- HPGD (15-hydroxyprostaglandin dehydrogenase): biochemical pActivity 4.75
- POLB (DNA polymerase beta): biochemical pActivity 6.95
- RAB9A (RAB9A, member RAS oncogene family): biochemical pActivity 5.55
- SMN1 (survival of motor neuron 1, telomeric): biochemical pActivity 4.45
